Organism: Homo sapiens
Source: Enrichr library GO Biological Process 2026
Set type: genes annotated to a Gene Ontology biological process
Resource: http://www.geneontology.org/

Genes (15):
ABL1, AKT1, ARRB2, DRD1, DRD2, DRD5, GNAO1, GNB5, GSK3A, GSK3B, LRRK2, PRKN, RGS9, SULT1A3, TGM2

Set: Cellular Response to Dopamine (GO:1903351)
